Compound: PENTAERYTHRITOL TETRANITRATE
Species: Homo sapiens
Database: DGIdb

Targets (5):
- GUCY1A2 (guanylate cyclase 1 soluble subunit alpha 2): activator; ChEMBL
- GUCY1B2 (guanylate cyclase 1 soluble subunit beta 2 (pseudogene)): activator; ChEMBL
- GUCY1B1 (guanylate cyclase 1 soluble subunit beta 1): activator; ChEMBL
- GUCY1A1 (guanylate cyclase 1 soluble subunit alpha 1): activator; ChEMBL
- ALDH1A1 (aldehyde dehydrogenase 1 family member A1): DTC
